HBP1 (HMG-box transcription factor 1)
Homo sapiens, ChEA3 tissue library, retina

Content: genes co-expressed with the factor in samples of this tissue

Co-expressed genes (300):
SLC35A1, DRAM2, DUSP16, VPS41, ANXA9, BDH2, PLPP5, N4BP2L1, RWDD3, CYP39A1, PRUNE1, NSUN7, GAS1, FOXO1, L3MBTL3, ALG6, RPL30, ZBTB5, TSPAN6, COMMD2, ZNF189, AZI2, TMEM216, EIF3E, SPATA13,
MYCL, TBC1D14, TBPL1, KLHDC10, ACRBP, NCOA4, DENND6A, RIT1, TRIQK, KYAT3, TDRP, DESI2, ZNF140, ST6GALNAC3, KLF11, PCDH17, CUBN, SNCAIP, TMEM135, ZFAND5, SIAH1, CCDC28A, HSD17B4, ARMH1, TLCD4-RWDD3,
EIF2D, FRS2, GAB1, TMEM168, FPGT, PEX2, RPL7, RNF139, MTRES1, SNX4, GPX7, SEPSECS, ERMARD, PTPRK, ZNF32, ELP1, RNF103, LMBRD1, BMP8B, DENND2A, RNF2P1, CBLB, IL11RA, NGLY1, RMDN1,
CERS6, CAPN3, RAF1, ARL4A, RNF122, ARL15, SMO, RP11-611L7.2, HADH, PDCL3P4, ZFYVE16, MINDY1, CYCSP34, RPS27, CABCOCO1, TMEM260, RORC, DOCK7, SLK, IMMP2L, RCHY1, CUZD1, ZKSCAN4, STOX1, RP11-468E2.1,
DHX32, HSD17B11, RAB30, RNF130, SLC33A1, TMEM64, GULP1, RBP1, ANKRD49, PLXNB1, SMIM19, TMEM42, ZNF436, OSTC, COG3, GORAB, PCDH7, EFCAB7, TAB2, MTSS1, NBPF11, TPT1, UBE2R2, QKI, ETFDH,
ELMOD2, GMCL1, SSR2, FAM13A, RPS20, FGFR3, RASSF8, WDSUB1, LPCAT3, DELE1, STX6, KLHL7, MEST, MAB21L2, TSPYL3, DYNC2LI1, ING4, TTLL4, RBM4, RWDD2A, OXER1, THAP2, AK3, ERP44, P4HA1,
RPL39, KRTCAP3, TFDP2, BIVM, GRAMD2B, TMEM128, CTDSP2, FXR1, IL17RD, CEP68, LRP8, ZFP2, GYG2, BCL11B, SIRT4, VGLL4, IVNS1ABP, INTS9, GDPD4, ABCC6P1, CYYR1, ASPRV1, PAG1, SESN3, CDH19,
PGBD3, STON1, HOMEZ, SDHDP6, TTC17, PHYKPL, FAM220A, RCBTB2, STAMBP, GNAQ, KLF3, ZFP37, TMEM26, ARSD, EPHX3, GFOD3P, ZNF425, RMI1, UMAD1, SCAI, GLDC, ACTR8, GSTA4, TGDS, TMEM184C,
LINC03040, CCDC8, MINDY4, EIF3H, TM9SF2, GCA, TTC23, NYNRIN, HPS3, ADHFE1, RPL9P8, MED28, RBM43, TIPARP, ZNF322, SPG21, PLCD1, CDKN1C, RAP2A, ZNF517, CNTN3, IDH1, SIKE1, RBIS, CCDC160,
CXCR4, GGA2, PRRC1, GCLC, PANK1, LAMA2, HMGB3P22, MBOAT4, YIPF7, BTG1, PPP6C, PLEKHH1, OTUD4, ZNF57, RAB38, RPL15, NFYC, MBIP, STMP1, ACADM, FNIP2, CTBS, YIPF1, SETDB1, FGFR2,
ZNF395, RPRM, ACAD10, NUS1P2, TRIM63, VTA1, RPS24, SYTL3, SYF2, FAM110C, RAB27A, NIPSNAP3A, CPT2, SPMIP4, KATNA1, CEPT1, AC016582.2, USP48, ANAPC13, NIPSNAP2, EVC2, ASTE1, SLC13A3, COMMD6, BTF3L4,
SLC24A5, ANAPC10, CCNC, PSEN1, TRIM13, SLC2A1, TMEM139, C14orf93, STK24, USP30, SH3YL1, WDR5B, BTC, CD302, ZNF511-PRAP1, ZBTB26, RP4-665N4.4, ZBTB41, TMEM164, RP11-488L18.6, CLYBL, RYK, SLC19A2, TRAPPC11, RPS3A
